Organism: Rattus norvegicus
Source: Alliance of Genome Resources disease annotations
Evidence codes: IEA electronic annotation

Associated genes (9):
- Sod3 (superoxide dismutase 3): implicated via orthology, IEA based on SOD3 (Hsa)
- Chrnb4 (cholinergic receptor nicotinic beta 4 subunit): implicated via orthology, IEA based on CHRNB4 (Hsa)
- Ada (adenosine deaminase): marker via orthology, IEA based on ADA (Hsa)
- Cyp2e1 (cytochrome P450, family 2, subfamily e, polypeptide 1): implicated via orthology, IEA based on CYP2E1 (Hsa)
- Sox2 (SRY-box transcription factor 2): implicated via orthology, IEA based on SOX2 (Hsa)
- Gstm1 (glutathione S-transferase mu 1): implicated via orthology, IEA based on GSTM1 (Hsa)
- Gstt1 (glutathione S-transferase theta 1): implicated via orthology, IEA based on GSTT1 (Hsa)
- Cyp1a1 (cytochrome P450, family 1, subfamily a, polypeptide 1): implicated via orthology, IEA based on CYP1A1 (Hsa)
- Gstm2 (glutathione S-transferase mu 2): implicated via orthology, IEA based on GSTM1 (Hsa)

Further genes annotated to more specific terms (122):
Plcg1 Ccr2 Map2k4 Chaf1b Ccnd1 Cdc73 Mmp9 Bcl2 Met Ptgs1 Il1b Slc7a11 Naip5 Mtus1 Ddr1 Kmt2d Arpc1b Bcl2l1 Bub1b Tet2 Fancb Ctnnd1 Tert Fos Naip6
Mir187 Mir155 Gon4l Il13ra2 Daxx Mir222 H2ax Nuf2 Il6 Rad21 Calr Fancg Wnt11 Egfr Ccl12 Il1rl1 Slc1a5 Fancf Gja1 Slc7a5 Axin2 Fancl Fosb Mcph1 Birc2
Kdr Ezh2 Arid2 Atp6v1c1 Fgfr4 Mir20a Brinp3 Clptm1l Plau Fosl1 Uchl1 Fancm Mthfr Mir31 Ccl2 Gapdh Jak3 Il33 Fosl2 Dock6 Aldh1a1 Hp Tnf Ptpn13 Flt3
Skp2 Erbb3 Ddr2 Mir221 Atm Bst2 Cyp24a1 Fancc Ptgis Ifng Abl1 Jund Rela Dnmt3b Adipoq Junb Axin1 Il10 Barhl2 Tp53 Cdh1 Serpine1 Cbx2 Slc3a2 Gstp1
Fanci Bhlhe41 Brinp2 Fubp1 Erbb4 Agap2 Erbb2 Camk2n1 Fat1 Jun Birc5 Gsk3b Birc3 Ttr Azgp1 Prdx2 Pten Hgf Cav2 Il2 Fgfr3 Cdkn1a

Disease: oral cavity cancer
A gastrointestinal system cancer that is located in the oral cavity.
Identifier: DOID:8618
Synonyms: malignant neoplasm of floor of mouth
Parent terms: is a gastrointestinal system cancer; is a Mouth Neoplasms
Child terms with annotated genes: oral cavity carcinoma in situ (1); oral squamous cell carcinoma (92); lip cancer (1); tongue cancer (44); salivary gland cancer (6)
